Organism: Homo sapiens
Source: Enrichr library Rare Diseases GeneRIF Gene Lists
Set type: genes associated with a disease
Resource: https://www.ncbi.nlm.nih.gov/gene/about-generif

Genes (106):
ADAM10, ADAM17, AKT1, ARID1A, ARRB1, BARD1, BCL2L1, BIRC5, BOK, BRAF, BRCA1, BRCA2, BSG, CADM1, CCN2, CD24, CDH1, CDKN1A, CDKN2A, CEACAM6, CLDN4, CXCR4, DAPK1, DKK1, EDN1,
EDNRA, EGFR, ENG, EPCAM, EPHB4, ERBB2, ERBB3, ERCC1, ESR1, EZH2, EZR, FGFR2, FOXA1, GPC3, HIF1A, HLA-G, HMGA2, HNF1B, HOTAIR, HSPA5, IGF1R, IL6, ILK, ITGB3, KIT,
KLRK1, KRAS, L1CAM, LGALS3, LIN28A, MACC1, MALAT1, MAPT, MCL1, MET, MIF, MIR101-1, MIR143, MIR21, MIR490, MLH1, MMP9, MTA1, MUC16, MYD88, NACC1, NBN, NFE2L2, NFKB1, PAX2,
PDPN, PIK3CA, PODXL, POSTN, POU5F1, PPM1D, PTGS2, PTK2, PTN, RHOA, RHOC, RSF1, S100A4, SMARCA2, SMARCA4, SOX2, SOX9, SRC, SULF1, TERT, TGFB1, TLR4, TP53, TSG101, TUBB3,
UBE2I, UBR5, VEGFA, WFDC2, XIAP, ZBTB16

Gene list: Ovarian small cell carcinoma
